# oxidoreductase activity, acting on NAD(P)H

Organism: Sus scrofa
Source: Gene Ontology annotations
Aspect: molecular function
Evidence codes: IBA biological aspect of ancestor; IEA electronic annotation

Catalysis of an oxidation-reduction (redox) reaction in which NADH or NADPH acts as a hydrogen or electron donor and reduces a hydrogen or electron acceptor.

Genes annotated directly (2):
- RNLS (renalase, FAD dependent amine oxidase): enables, IEA; IBA
- AIFM3 (AIF family member 3): enables, IBA

Genes annotated directly: enables, IEA (9):
- MIOX (myo-inositol oxygenase)
- A0A8W4F6I5
- NDOR1 (NADPH dependent diflavin oxidoreductase 1)
- A0A8W4FK40
- NDUFS8 (NADH:ubiquinone oxidoreductase core subunit S8)
- NDUFS3 (NADH:ubiquinone oxidoreductase core subunit S3)
- NDUFS2 (NADH:ubiquinone oxidoreductase core subunit S2)
- ND4L (NADH dehydrogenase subunit 4L)
- NDUFS1 (NADH:ubiquinone oxidoreductase core subunit S1)

Further genes annotated to more specific terms (47):
ADH4, AIFM1, AIFM2, AMBP, CBR1, CBR3, CBR4, CRYZ, CYB5R1, CYB5R3, CYB5R4, CYB5R5, CYBA, CYBB, DCXR, DUOX1, DUOX2, ENOX1, FMO5, KMO, MICAL1, MTRR, NCF1, NCF2, ND1,
ND2, ND3, ND4, ND5, ND6, NDUFB7, NDUFS4, NDUFS7, NDUFV1, NDUFV2, NOX1, NOX3, NOX4, NOX5, NQO1, POR, PYROXD1, RTN4IP1, TP53I3, TXNRD1, VAT1, VAT1L

Identifier: GO:0016651
Parent terms: is a oxidoreductase activity
Child terms with annotated genes: NADH dehydrogenase activity (21); NADPH dehydrogenase activity (10); oxidoreductase activity, acting on NAD(P)H, heme protein as acceptor (8); oxidoreductase activity, acting on NAD(P)H, quinone or similar compound as acceptor (30); oxidoreductase activity, acting on NAD(P)H, oxygen as acceptor (15); methylselenol reductase activity (1); methylseleninic acid reductase activity (1)
